microRNA set: NONMMUG017520
Species: Mus musculus
Database: miEAA, NPInter mature

microRNAs (6):
mmu-miR-293-5p, mmu-miR-344d-3p, mmu-miR-6370, mmu-miR-7220-3p, mmu-miR-665-3p, mmu-miR-216b-5p
